# intein-mediated protein splicing

Organism: Rattus norvegicus
Source: Gene Ontology annotations
Aspect: biological process
Evidence codes: IEA electronic annotation

The removal of an internal amino acid sequence (an intein) from a protein during protein maturation; the excision of inteins is precise and the N- and C-terminal exteins are joined by a normal peptide bond. Protein splicing involves 4 nucleophilic displacements by the 3 conserved splice junction residues.

Genes annotated directly (3):
- Shh (sonic hedgehog signaling molecule): involved in, IEA
- Ihh (Indian hedgehog signaling molecule): involved in, IEA
- Dhh (desert hedgehog signaling molecule): involved in, IEA

Identifier: GO:0016539
Parent terms: is a protein splicing
